CALHM2 (Homo sapiens): relations recorded in curated interaction databases

CALHM2 interacts with INKA1 (BioGRID) [PMID 33961781]; PRND (BioGRID) [PMID 33961781]; TGFBR2 (BioGRID) [PMID 33961781]; TMEM59 (BioGRID) [PMID 33961781].